# otosclerosis

Organism: Danio rerio
Source: Alliance of Genome Resources disease annotations
Evidence codes: IEA electronic annotation; TAS traceable author statement

An otitis interna characterized by isolated endochondral bone sclerosis of the labyrinthine capsule.

Associated genes (17):
- mhc1uba (major histocompatibility complex class I UBA): implicated via orthology, IEA based on HLA-B (Hsa)
- mhc1uma (major histocompatibility complex class I UMA): implicated via orthology, IEA based on HLA-B (Hsa)
- agt (angiotensinogen): implicated via orthology, IEA based on AGT (Hsa)
- mhc1zja (major histocompatibility complex class I ZJA): implicated via orthology, IEA based on HLA-B (Hsa)
- bmp2b (bone morphogenetic protein 2b): implicated via orthology, IEA based on BMP2 (Hsa)
- foxl1 (forkhead box L1): implicated, TAS (nfl1) PMID:35885890
- col1a1b (collagen, type I, alpha 1b): implicated via orthology, IEA based on COL1A1 (Hsa)
- bmp4 (bone morphogenetic protein 4): implicated via orthology, IEA based on BMP4 (Hsa)
- mhc1zca (major histocompatibility complex class I ZCA): implicated via orthology, IEA based on HLA-B (Hsa)
- mhc1zfa (major histocompatibility complex class I ZFA): implicated via orthology, IEA based on HLA-B (Hsa)
- mhc1zda (major histocompatibility complex class I ZDA): implicated via orthology, IEA based on HLA-B (Hsa)
- bmp2a (bone morphogenetic protein 2a): implicated via orthology, IEA based on BMP2 (Hsa)
- vdra (vitamin D receptor a): implicated via orthology, IEA based on VDR (Hsa)
- mhc1zea (major histocompatibility complex class I ZEA): implicated via orthology, IEA based on HLA-B (Hsa)
- mhc1zba (major histocompatibility complex class I ZBA): implicated via orthology, IEA based on HLA-B (Hsa)
- vdrb (vitamin D receptor b): implicated via orthology, IEA based on VDR (Hsa)
- col1a1a (collagen, type I, alpha 1a): implicated via orthology, IEA based on COL1A1 (Hsa)

Identifier: DOID:12185
Synonyms: otoscleroses; otospongioses; otospongiosis; OTS
Parent terms: is a autosomal dominant disease; is a inner ear disease
Child terms with annotated genes: otosclerosis 11 (1)
